Organism: Homo sapiens
Source: Harmonizome dataset GeneRIF Biological Term Annotations
Set type: biological term
Association: gene-biological term associations from literature-supported statements describing functions of genes
Measurement: association by literature curation

Genes (13):
- TLR4 (toll like receptor 4)
- PSORS1C1 (psoriasis susceptibility 1 candidate 1)
- SMPX (small muscle protein X-linked)
- MSH2 (mutS homolog 2)
- DKK1 (dickkopf Wnt signaling pathway inhibitor 1)
- TNF (tumor necrosis factor)
- GHRL (ghrelin and obestatin prepropeptide)
- TMEM43 (transmembrane protein 43)
- RLBP1 (retinaldehyde binding protein 1)
- RBP4 (retinol binding protein 4)
- F8 (coagulation factor VIII)
- APC (APC regulator of Wnt signaling pathway)
- CDH1 (cadherin 1)

Set: newfoundland
